NCI-H1436
Homo sapiens, Harmonizome dataset Sanger Dependency Map Cancer Cell Line Proteomics

cell line derived from Small Cell Lung Carcinoma Metastasis (Cell Model Passports, SIDM00697)

Link: https://cellmodelpassports.sanger.ac.uk/passports/SIDM00697
Set type: cell line
Association: gene-cell line associations by differential expression of genes across cell lines
Measurement: protein expression by mass spectrometry

Higher abundance (99):
- ACTL9 (actin like 9)
- ACYP1 (acylphosphatase 1)
- ASRGL1 (asparaginase and isoaspartyl peptidase 1)
- BRD4 (bromodomain containing 4)
- BRI3BP (BRI3 binding protein)
- CBLB (Cbl proto-oncogene B)
- CBX1 (chromobox 1)
- CD47 (CD47 molecule)
- CDYL (chromodomain Y like)
- CENPC (centromere protein C)
- CHD3 (chromodomain helicase DNA binding protein 3)
- CMBL (carboxymethylenebutenolidase homolog)
- COTL1 (coactosin like F-actin binding protein 1)
- CSTF2 (cleavage stimulation factor subunit 2)
- CSTF2T (cleavage stimulation factor subunit 2 tau variant)
- CTCF (CCCTC-binding factor)
- DLG3 (discs large MAGUK scaffold protein 3)
- EIF4G3 (eukaryotic translation initiation factor 4 gamma 3)
- ENOPH1 (enolase-phosphatase 1)
- ERCC1 (ERCC excision repair 1, endonuclease non-catalytic subunit)
- FADS1 (fatty acid desaturase 1)
- FGD3 (FYVE, RhoGEF and PH domain containing 3)
- FLVCR1 (FLVCR choline and heme transporter 1)
- FMR1 (fragile X messenger ribonucleoprotein 1)
- FN3KRP (fructosamine 3 kinase related protein)
- FOXK2 (forkhead box K2)
- FUNDC2 (FUN14 domain containing 2)
- GDI1 (GDP dissociation inhibitor 1)
- GNB1 (G protein subunit beta 1)
- GPN1 (GPN-loop GTPase 1)
- HINT2 (histidine triad nucleotide binding protein 2)
- HMG20B (high mobility group 20B)
- HMGB3 (high mobility group box 3)
- HNRNPA0 (heterogeneous nuclear ribonucleoprotein A0)
- HNRNPA2B1 (heterogeneous nuclear ribonucleoprotein A2/B1)
- HNRNPA3 (heterogeneous nuclear ribonucleoprotein A3)
- HNRNPD (heterogeneous nuclear ribonucleoprotein D)
- HNRNPDL (heterogeneous nuclear ribonucleoprotein D like)
- HNRNPK (heterogeneous nuclear ribonucleoprotein K)
- HNRNPU (heterogeneous nuclear ribonucleoprotein U)
- HPSE (heparanase)
- HSP90AB3P (heat shock protein 90 alpha family class B member 3, pseudogene)
- HSPA2 (heat shock protein family A (Hsp70) member 2)
- HTATSF1 (HIV-1 Tat specific factor 1)
- IGFBP2 (insulin like growth factor binding protein 2)
- IQGAP3 (IQ motif containing GTPase activating protein 3)
- KIF4A (kinesin family member 4A)
- KLC2 (kinesin light chain 2)
- KLC4 (kinesin light chain 4)
- KMT2C (lysine methyltransferase 2C)
- LZTFL1 (leucine zipper transcription factor like 1)
- MAP1B (microtubule associated protein 1B)
- MBTD1 (mbt domain containing 1)
- MDK (midkine)
- METTL3 (methyltransferase 3, N6-adenosine-methyltransferase complex catalytic subunit)
- MFSD1 (major facilitator superfamily domain containing 1)
- MORF4L2 (mortality factor 4 like 2)
- MPI (mannose phosphate isomerase)
- MPPE1 (metallophosphoesterase 1)
- MSI2 (musashi RNA binding protein 2)
- NAA40 (N-alpha-acetyltransferase 40, NatD catalytic subunit)
- NENF (neudesin neurotrophic factor)
- NOA1 (nitric oxide associated 1)
- NONO (non-POU domain containing octamer binding)
- NSL1 (NSL1 component of MIS12 kinetochore complex)
- PARP4 (poly(ADP-ribose) polymerase family member 4)
- PCYT1B (phosphate cytidylyltransferase 1B, choline)
- PHIP (PHIP subunit of CUL4-Ring ligase complex)
- PLEKHA1 (pleckstrin homology domain containing A1)
- POGLUT1 (protein O-glucosyltransferase 1)
- POLDIP3 (DNA polymerase delta interacting protein 3)
- PRC1 (protein regulator of cytokinesis 1)
- PSIP1 (PC4 and SRSF1 interacting protein 1)
- RABIF (RAB interacting factor)
- RBM8A (RNA binding motif protein 8A)
- RING1 (ring finger protein 1)
- SAFB (scaffold attachment factor B)
- SAMD1 (sterile alpha motif domain containing 1)
- SAP130 (Sin3A associated protein 130)
- SARDH (sarcosine dehydrogenase)
- SCPEP1 (serine carboxypeptidase 1)
- SHTN1 (shootin 1)
- SMC1A (structural maintenance of chromosomes 1A)
- SMNDC1 (survival motor neuron domain containing 1)
- SPIN1 (spindlin 1)
- SRSF1 (serine and arginine rich splicing factor 1)
- SRSF3 (serine and arginine rich splicing factor 3)
- SUGP2 (SURP and G-patch domain containing 2)
- SYNE2 (spectrin repeat containing nuclear envelope protein 2)
- TAGLN3 (transgelin 3)
- TOR2A (torsin family 2 member A)
- TP53I11 (tumor protein p53 inducible protein 11)
- TRIQK (triple QxxK/R motif containing)
- TUBB2B (tubulin beta 2B class IIb)
- VEZF1 (vascular endothelial zinc finger 1)
- WDR47 (WD repeat domain 47)
- ZC3H18 (zinc finger CCCH-type containing 18)
- ZFP91 (ZFP91 zinc finger protein, atypical E3 ubiquitin ligase)
- ZNF706 (zinc finger protein 706)

Lower abundance (99):
- OXA1L (OXA1L mitochondrial inner membrane insertase)
- GRPEL1 (GrpE like 1, mitochondrial)
- APPL1 (adaptor protein, phosphotyrosine interacting with PH domain and leucine zipper 1)
- GNL3 (G protein nucleolar 3)
- PDLIM7 (PDZ and LIM domain 7)
- ENDOD1 (endonuclease domain containing 1)
- CLN6 (CLN6 transmembrane ER protein)
- CLTB (clathrin light chain B)
- CTNND1 (catenin delta 1)
- NRBF2 (nuclear receptor binding factor 2)
- GCAT (glycine C-acetyltransferase)
- RBM19 (RNA binding motif protein 19)
- PDHB (pyruvate dehydrogenase E1 subunit beta)
- MYO6 (myosin VI)
- EDIL3 (EGF like and discoidin domains 3)
- FAM8A1 (family with sequence similarity 8 member A1)
- PLEKHA6 (pleckstrin homology domain containing A6)
- BRINP1 (BMP/retinoic acid inducible neural specific 1)
- TRMT1 (tRNA methyltransferase 1)
- ADAM9 (ADAM metallopeptidase domain 9)
- ARL6IP5 (ARF like GTPase 6 interacting protein 5)
- SYTL1 (synaptotagmin like 1)
- MRPS33 (mitochondrial ribosomal protein S33)
- CLP1 (cleavage factor polyribonucleotide kinase subunit 1)
- METTL5 (methyltransferase 5, N6-adenosine)
- IMPDH1 (inosine monophosphate dehydrogenase 1)
- ACAA1 (acetyl-CoA acyltransferase 1)
- UBAP1 (ubiquitin associated protein 1)
- AFF2 (ALF transcription elongation factor 2)
- DEDD2 (death effector domain containing 2)
- COA7 (cytochrome c oxidase assembly factor 7)
- NOP2 (NOP2 nucleolar protein)
- ZW10 (zw10 kinetochore protein)
- CYCS (cytochrome c, somatic)
- SURF1 (SURF1 cytochrome c oxidase assembly factor)
- PRKD2 (protein kinase D2)
- TFB2M (transcription factor B2, mitochondrial)
- PMPCA (peptidase, mitochondrial processing subunit alpha)
- TMEM214 (transmembrane protein 214)
- SUCLG1 (succinate-CoA ligase GDP/ADP-forming subunit alpha)
- UXT (ubiquitously expressed prefoldin like chaperone)
- RNF114 (ring finger protein 114)
- GYS1 (glycogen synthase 1)
- ZC3H8 (zinc finger CCCH-type containing 8)
- NOP16 (NOP16 nucleolar protein)
- GNL3L (G protein nucleolar 3 like)
- DCAF13 (DDB1 and CUL4 associated factor 13)
- NOL11 (nucleolar protein 11)
- GTPBP10 (GTP binding protein 10)
- HRCT1 (histidine rich carboxyl terminus 1)
- RRAS2 (RAS related 2)
- PNPLA8 (patatin like domain 8, phospholipase A2)
- QDPR (quinoid dihydropteridine reductase)
- LDB3 (LIM domain binding 3)
- CRTAP (cartilage associated protein)
- MYBBP1A (MYB binding protein 1a)
- MARK2 (microtubule affinity regulating kinase 2)
- WDR46 (WD repeat domain 46)
- RAB28P1 (RAB28, member RAS oncogene family pseudogene 1)
- PDE12 (phosphodiesterase 12)
- HNMT (histamine N-methyltransferase)
- CEBPZ (CCAAT enhancer binding protein zeta)
- POFUT2 (protein O-fucosyltransferase 2)
- HSPB6 (heat shock protein family B (small) member 6)
- SEPHS2 (selenophosphate synthetase 2)
- CTSC (cathepsin C)
- ATXN3 (ataxin 3)
- SLC1A5 (solute carrier family 1 member 5)
- SLC38A2 (solute carrier family 38 member 2)
- MTMR12 (myotubularin related protein 12)
- PACSIN3 (protein kinase C and casein kinase substrate in neurons 3)
- EXOSC10 (exosome component 10)
- FADD (Fas associated via death domain)
- GIMAP1 (GTPase, IMAP family member 1)
- DDR1 (discoidin domain receptor tyrosine kinase 1)
- WDR55 (WD repeat domain 55)
- TIMM22 (translocase of inner mitochondrial membrane 22)
- CLPX (caseinolytic mitochondrial matrix peptidase chaperone subunit X)
- OR7E7P (olfactory receptor family 7 subfamily E member 7 pseudogene)
- LCP1 (lymphocyte cytosolic protein 1)
- USP3 (ubiquitin specific peptidase 3)
- IDH3B (isocitrate dehydrogenase (NAD(+)) 3 non-catalytic subunit beta)
- ELMO1 (engulfment and cell motility 1)
- FAM184B (family with sequence similarity 184 member B)
- LUC7L (LUC7 like)
- SHMT2 (serine hydroxymethyltransferase 2)
- WDR48 (WD repeat domain 48)
- CCDC102A (coiled-coil domain containing 102A)
- MRPS35 (mitochondrial ribosomal protein S35)
- PTCD3 (pentatricopeptide repeat domain 3)
- S100A10 (S100 calcium binding protein A10)
- CANX (calnexin)
- HLA-B (major histocompatibility complex, class I, B)
- LOC100129924
- DDX24 (DEAD-box helicase 24)
- CD276 (CD276 molecule)
- MTA3 (metastasis associated 1 family member 3)
- NUF2 (NUF2 component of NDC80 kinetochore complex)
- WARS2 (tryptophanyl tRNA synthetase 2, mitochondrial)
